Organism: Mus musculus
Source: Enrichr library MGI Mammalian Phenotype 2017
Set type: genes associated with a phenotype

Genes (19):
- Abi2 (abl interactor 2)
- Abl2 (ABL proto-oncogene 2, non-receptor tyrosine kinase)
- Braf (B-Raf proto-oncogene, serine/threonine kinase)
- Chl1 (cell adhesion molecule L1-like)
- Chrna7 (cholinergic receptor, nicotinic, alpha polypeptide 7)
- Cntn6 (contactin 6)
- Dyrk1a (dual-specificity tyrosine phosphorylation regulated kinase 1a)
- Fgf2 (fibroblast growth factor 2)
- Foxg1 (forkhead box G1)
- Gm2a (GM2 ganglioside activator protein)
- Jam3 (junction adhesion molecule 3)
- Manba (mannosidase, beta A, lysosomal)
- Mapk8ip3 (mitogen-activated protein kinase 8 interacting protein 3)
- Olig1 (oligodendrocyte transcription factor 1)
- Otc (ornithine transcarbamylase)
- Pten (phosphatase and tensin homolog)
- Ptpra (protein tyrosine phosphatase receptor type A)
- Sema3a (sema domain, immunoglobulin domain (Ig), short basic domain, secreted, (semaphorin) 3A)
- Tuba1a (tubulin, alpha 1A)

Gene set: MP:0009969 abnormal cerebral cortex pyramidal cell morphology
